GO term: regulation of excitatory synapse pruning
Species: Mus musculus
Database: Gene Ontology annotations
Description: Any process that modulates the frequency, rate or extent of excitatory synapse pruning.
Identifier: GO:1905810
Parent terms: is a regulation of synapse pruning
Regulates: regulates excitatory synapse pruning
Aspect: biological process
Evidence codes: IMP mutant phenotype

Genes annotated directly (1):
- Kcnk13 (potassium channel, subfamily K, member 13): involved in, IMP PMID:34642249
